Progenitor cell, Bone
Homo sapiens, CellMarker 2.0

Papers: Mesenchymal stem cells with osteogenic potential in human maxillary sinus membrane: an in vitro study. Clinical oral investigations 2016 (PMID 27585588) | Sustained zinc release in cooperation with CaP scaffold promoted bone regeneration via directing stem cell fate and triggering a pro-healing immune stimuli. Journal of nanobiotechnology 2021 (PMID 34247649)
Tissue: Bone
Condition: normal

Marker genes (6):
- ITGB1 (integrin subunit beta 1): reported as CD29; experiment (PMID 34247649)
- CD44 (CD44 molecule (IN blood group)): experiment (PMID 27585588, 34247649)
- THY1 (Thy-1 cell surface antigen): reported as CD90; experiment (PMID 27585588, 34247649)
- NT5E (5'-nucleotidase ecto): reported as CD73; experiment (PMID 27585588)
- ENG (endoglin): experiment (PMID 27585588)
- STRO-1: experiment (PMID 27585588)
